intellectual developmental disorder, autosomal recessive 12
Homo sapiens, GenCC gene-disease validity submissions

Identifier: MONDO:0012612

Genes (1):
- ST3GAL3 (ST3 beta-galactoside alpha-2,3-sialyltransferase 3): strong (autosomal recessive, PanelApp Australia) PMID:21907012 PMID:23252400; strong (autosomal recessive, G2P) PMID:17120046 PMID:21907012
